KDM5B (lysine demethylase 5B)
Homo sapiens, ChEA3 tissue library, retina

Content: genes co-expressed with the factor in samples of this tissue

Co-expressed genes (299):
EPB41L5, CCDC181, MARCHF1, ARL6, PTPN13, PPM1A, DOP1A, TRIM9, PPFIA2, EML1, EPHA3, RSBN1L, ZNF197, RSBN1, ACVR2A, RLF, RP11-213G2.3, AGO4, PDIK1L, CADM1, AKAP9, GPBP1, ZNF510, VPS36, CERKL,
CLASP2, TXNDC16, RHOT1, BTBD8, JMY, EML5, AFTPH, STXBP5L, GKAP1, GDAP1, SSX2IP, CILK1, ATP2B1, PRKACB, FAM184A, NLK, ZNF502, SENP6, RAB28, PPP1R9A, RALGPS2, EPB41, AASDH, FSD1L, IGSF11,
TMEM244, MATR3, ZBTB18, TOP2B, IFT88, RUFY3, SLAIN1, ARMC8, TSLIG2, CADM2, KIF1B, SP4, SCAF8, ZNF721, ANKRD33B, TRAK1, PRKRA, IMPG2, CADPS, LCA5, NCOA2, HEATR5B, ELF2, REPS1, HFM1,
FSTL5, YTHDC1, ZNF654, ZNF34, ZNF514, PEX1, AGGF1, TTLL7, ZBTB44, NEK4, ASIC4, CNOT7, KMT5B, CNOT6L, ARID4B, KAT2B, MATCAP2, NEUROD1, CCDC191, ANKRD46, SLC12A6, FAM161A, UBR3, CH17-472G23.4, ZNF518A,
ZMYM2, PPM1L, SMIM13, PCM1, TRIB2, MRLN, ZBTB34, CNGA3, ANKRD26, USPL1, BTAF1, RIMBP2, MAP4K3, PLCXD2, UNC13B, PTAR1, BMAL1, SETD2, CDK13, TADA1, RMND5A, TTC32, NRCAM, ICA1L, ZNF879,
ZNF25, ZDBF2, COX20, AKT3, THAP9, LHX4, PCF11, MTMR9, BIVM-ERCC5, MACO1, GPHN, TBC1D24, WDR17, ARFGEF1, DZIP3, ZHX1, KMT2E, NBEA, CRB1, USP47, ZMYM5, PTPN4, ZNF638, SECISBP2, AHI1,
MREG, FZD3, PHF3, GLCCI1, BRAF, MAP3K4, SYT1, MICU3, LATS1, NR1D2, OLFM3, PLCL2, WDR35, VEZT, PGGT1B, PIK3R4, HACE1, FBXL5, CCNG2, KDM3B, RCBTB1, PDC, ZRANB1, CAPN7, CEP290,
BCLAF1, CLASP1, TRIM2, MFSD8, STRBP, SVOP, FAN1, CHD9, NT5C2, RGS16, MAP2, CELF6, PIK3R1, FGD4, C9orf72, ANGPTL1, BLTP1, C1QTNF3-AMACR, ACSL6, KDM3A, ZNF253, CXXC4, DMXL2, SNHG33, DENND5B,
H3-3B, FAM8A1, MLH3, ZDHHC17, ZNF491, ESRRG, ZNF10, LARP1B, BBIP1, GPM6B, RASGEF1B, SESN1, EPC2, LRRC49, TTC21B, ZBTB6, METTL14, RASGRF2, ARID4A, SCARB2, PRPSAP2, PPIG, KIF3A, SLC1A2, ZSCAN26,
PRICKLE2, MIER3, SBF2, MAGI3, NR2E3, ZNF30, AMY2B, ZNF594, PRSS35, MARK1, MIOS, ADCY1, FBXO3, POU2F1, ASH1L, CASD1, CPE, RORA, ATG2B, GTF2IRD2B, SSBP2, NKAPD1, CC2D2A, RPS27P25, CSPP1,
FAM168A, ARB2A, MMD2, PCBP4, ZDHHC21, CCSAP, GRM6, SCRN3, SEC22A, RP1, PIKFYVE, GOLGB1, AC125232.1, RNF170, ID4, SAXO6, EYS, DGKD, BTRC, ATXN7L3B, GTF2I, MYO9A, UBL3, CRBN, EPB41L2,
SPON1, ZFAND4, LRP4, ZNF608, GRAMD1B, ATAD2B, CEP85L, CARF, COA5, TTC8, CEP295, CEP44, SEC24B, PRKAR2B, P2RY1, PIAS1, MPP4, COP1, DCLK2, SLC35F1, SRPK2, EPM2AIP1, PIBF1, ZNF644
